Organism: Homo sapiens
Source: Probes & Drugs

Targets (11):
- AURKB (aurora kinase B): biochemical pActivity 5.7
- CLK4 (CDC like kinase 4): biochemical pActivity 5.1
- CSNK2A1 (casein kinase 2 alpha 1): biochemical pActivity 6.0
- DAPK3 (death associated protein kinase 3): biochemical pActivity 6.3
- DYRK1A (dual specificity tyrosine phosphorylation regulated kinase 1A): biochemical pActivity 5.2
- PIM1 (Pim-1 proto-oncogene, serine/threonine kinase): biochemical pActivity 6.2
- PIM2 (Pim-2 proto-oncogene, serine/threonine kinase): biochemical pActivity 6.4
- PIM3 (Pim-3 proto-oncogene, serine/threonine kinase): biochemical pActivity 7.1
- ROCK2 (Rho associated coiled-coil containing protein kinase 2): biochemical pActivity 5.3
- RPS6KA3 (ribosomal protein S6 kinase A3): biochemical pActivity 5.7
- RPS6KB1 (ribosomal protein S6 kinase B1): biochemical pActivity 6.3

Compound: PD243518
